Photopsia
Homo sapiens, Harmonizome dataset DisGeNET Gene-Phenotype Associations

Link: https://www.disgenet.org/browser/0/1/0/C0085635
Set type: phenotype
Association: gene-phenotype associations curated from genetic association studies
Measurement: genetic association by data aggregation from genome-wide association and other genetic association studies

Genes (34):
ADRB2, AMD1, ARHGEF18, BAP1, BFAR, BMAL1, CACNA1F, CFH, CLOCK, CRP, CRYGD, CYP2C19, CYSLTR2, EBPL, ELK3, ERG, GNA11, GNAQ, GUCY2D, GYPA, IDS, ITSN2, NR1H4, OPN4, PLXNA2,
PRL, SF3B1, SFSWAP, SGSM3, SMIM10L2A, SMIM10L2B, TNF, VTI1B, VWF
